MBQ-167
Homo sapiens, Probes & Drugs

Targets (4):
- RAC2 (Rac family small GTPase 2): cellular pActivity 6.99
- RAC3 (Rac family small GTPase 3): cellular pActivity 6.99
- RAC1 (Rac family small GTPase 1): cellular pActivity 7.0
- CDC42 (cell division cycle 42): cellular pActivity 7.1
